Organism: Caenorhabditis briggsae
Source: WormBase development annotations

Genes expressed at this stage (1):
- CBG05942 (Protein CBG05942): WBPaper00042060

Life stage: 3-fold embryo Ce
520-620min after first cleavage at 20 Centigrade. Cell number remains at ~560 cells, with some new cells generated and some cells go through programmed cell death. The shape of embryo is elongated and tripple fold. A stage between 2-fold embryo and fully-elongated embryo. Also called pretzel embryo or pretzel stage.
Identifier: WBls:0000020
Parent terms: is a occurrent; is a C. elegans life stage occurring during 3-fold embryo; part of elongating embryo Ce
